Curated Gene Ontology annotations of one organism
Evidence codes: ISS sequence or structural similarity

ATP hydrolysis activity (molecular function, GO:0016887)
- virB4 (Type IV secretion system ATPase VirB4): enables, ISS
- virB11 (Type IV secretion system ATPase VirB11): enables, ISS

arginase activity (molecular function, GO:0004053)
- arcB (Arginase): enables, ISS

ornithine cyclodeaminase activity (molecular function, GO:0008473)
- ocd (Ornithine cyclodeaminase): enables, ISS

phosphatidate cytidylyltransferase activity (molecular function, GO:0004605)
- cdsA (Phosphatidate cytidylyltransferase): enables, ISS

protein homodimerization activity (molecular function, GO:0042803)
- hemF (Oxygen-dependent coproporphyrinogen-III oxidase): enables, ISS

serine-type endopeptidase activity (molecular function, GO:0004252)
- htrA (Probable periplasmic serine endoprotease DegP-like): enables, ISS

cell outer membrane (cellular component, GO:0009279)
- virB7 (Type IV secretion system outer membrane lipoprotein VirB7): located in, ISS
- omp2a (Porin Omp2a): located in, ISS
- virB9 (Type IV secretion system protein VirB9): located in, ISS
- omp2b (Porin Omp2b): located in, ISS
- virB10 (Type IV secretion system protein VirB10): located in, ISS

cytoplasm (cellular component, GO:0005737)
- ribH2 (6,7-dimethyl-8-ribityllumazine synthase 2): located in, ISS
- eryH (L-erythrulose-1-phosphate isomerase): located in, ISS

extracellular region (cellular component, GO:0005576)
- virB2 (Type IV secretion system pilin protein VirB2): located in, ISS

outer membrane-bounded periplasmic space (cellular component, GO:0030288)
- htrA: located in, ISS

periplasmic space (cellular component, GO:0042597)
- znuA (High-affinity zinc uptake system protein ZnuA): located in, ISS
- thiB (Thiamine-binding periplasmic protein): located in, ISS
- ugpB (sn-glycerol-3-phosphate-binding periplasmic protein UgpB): located in, ISS
- virB1 (Type IV secretion system protein VirB1): located in, ISS
- virB5 (Type IV secretion system protein VirB5): located in, ISS

pilus (cellular component, GO:0009289)
- virB2: located in, ISS
- virB5: located in, ISS

plasma membrane (cellular component, GO:0005886)
- virB4: located in, ISS
- ugpE (sn-glycerol-3-phosphate transport system permease protein UgpE): located in, ISS
- thiP (Thiamine transport system permease protein ThiP): located in, ISS
- virB3 (Type IV secretion system protein VirB3): located in, ISS
- ugpA (sn-glycerol-3-phosphate transport system permease protein UgpA): located in, ISS
- yajC (Sec translocon accessory complex subunit YajC): located in, ISS
- cdsA: located in, ISS
- virB2: located in, ISS
- virB6 (Type IV secretion system protein VirB6): located in, ISS
- virB8 (Type IV secretion system protein VirB8): located in, ISS
- virB10: located in, ISS
- virB11: located in, ISS

Organism: Brucella abortus bv. 1 str. 9-941
